# positive regulation of cell communication

Organism: Homo sapiens
Source: Harmonizome dataset GO Biological Process Annotations 2023
Set type: biological process
Association: gene-biological process associations from curated gene annotations
Measurement: association by literature curation

Any process that increases the frequency, rate or extent of cell communication. Cell communication is the process that mediates interactions between a cell and its surroundings. Encompasses interactions such as signaling or attachment between one cell and another cell, between a cell and an extracellular matrix, or between a cell and any other aspect of its environment. (Gene Ontology, GO_0010647)

Genes (31):
PTPN23, ANK3, TNF, RIMS2, CLSTN3, SYT1, DLG4, RIMS4, ADIPOQ, GATA3, CDKN2AIP, RIMS1, EDN3, HOMER1, CLSTN2, CD80, TNXB, NMB, EDN1, RIMS3, SOX11, WLS, GRIK2, ILK, LGI1,
GATA6, CARTPT, CLSTN1, KCTD13, NMU, HCRT

Link: http://amigo.geneontology.org/amigo/term/GO_0010647
